Organism: Homo sapiens
Source: Enrichr library Elsevier Pathway Collection
Set type: genes taking part in a curated pathway
Resource: http://www.transgene.ru/disease-pathways/

Genes (52):
- JAK2 (Janus kinase 2)
- IL4R (interleukin 4 receptor)
- TGFB1 (transforming growth factor beta 1)
- CD247 (CD247 molecule)
- CCND3 (cyclin D3)
- IL10RA (interleukin 10 receptor subunit alpha)
- GNAS (GNAS complex locus)
- IL13 (interleukin 13)
- CSF3 (colony stimulating factor 3)
- STAT5B (signal transducer and activator of transcription 5B)
- IL2RG (interleukin 2 receptor subunit gamma)
- CDK4 (cyclin dependent kinase 4)
- ADAM17 (ADAM metallopeptidase domain 17)
- SELL (selectin L)
- IL6R (interleukin 6 receptor)
- SRC (SRC proto-oncogene, non-receptor tyrosine kinase)
- IL6 (interleukin 6)
- IL4 (interleukin 4)
- NCF2 (neutrophil cytosolic factor 2)
- IL6ST (interleukin 6 cytokine family signal transducer)
- IL12A (interleukin 12A)
- IFNG (interferon gamma)
- CSF2RB (colony stimulating factor 2 receptor subunit beta)
- KEAP1 (kelch like ECH associated protein 1)
- SLC7A11 (solute carrier family 7 member 11)
- JAK1 (Janus kinase 1)
- CSF1 (colony stimulating factor 1)
- PTGER4 (prostaglandin E receptor 4)
- ARG1 (arginase 1)
- STAT3 (signal transducer and activator of transcription 3)
- S100A9 (S100 calcium binding protein A9)
- NOS2 (nitric oxide synthase 2)
- MYC (MYC proto-oncogene, bHLH transcription factor)
- SLC7A2 (solute carrier family 7 member 2)
- IL10RB (interleukin 10 receptor subunit beta)
- BCL2 (BCL2 apoptosis regulator)
- STAT5A (signal transducer and activator of transcription 5A)
- CSF2RA (colony stimulating factor 2 receptor subunit alpha)
- JAK3 (Janus kinase 3)
- CSF1R (colony stimulating factor 1 receptor)
- STAT1 (signal transducer and activator of transcription 1)
- IFNGR1 (interferon gamma receptor 1)
- NCF1 (neutrophil cytosolic factor 1)
- IL10 (interleukin 10)
- NFE2L2 (NFE2 like bZIP transcription factor 2)
- IFNGR2 (interferon gamma receptor 2)
- CSF3R (colony stimulating factor 3 receptor)
- S100A8 (S100 calcium binding protein A8)
- SLC3A2 (solute carrier family 3 member 2)
- CIITA (class II major histocompatibility complex transactivator)
- STAT6 (signal transducer and activator of transcription 6)
- CSF2 (colony stimulating factor 2)

Gene list: Myeloid Derived Suppressor Cells in Cancer Immune Escape
